Enc1
Mus musculus, miEAA, NPInter mature

microRNAs (18):
mmu-miR-130b-3p mmu-miR-141-3p mmu-miR-151-3p mmu-miR-18a-3p mmu-miR-18b-5p mmu-miR-1931 mmu-miR-19a-3p mmu-miR-200a-3p mmu-miR-205-5p mmu-miR-2136 mmu-miR-28a-3p mmu-miR-301b-3p mmu-miR-345-3p mmu-miR-350-3p mmu-miR-452-3p mmu-miR-684 mmu-miR-692 mmu-miR-708-3p
